# 'de novo' IMP biosynthetic process

Organism: Bos taurus
Source: Gene Ontology annotations
Aspect: biological process
Evidence codes: IBA biological aspect of ancestor; IEA electronic annotation

The chemical reactions and pathways resulting in the formation of IMP, inosine monophosphate, by the stepwise assembly of a purine ring on ribose 5-phosphate.

Genes annotated directly (1):
- ATIC (5-aminoimidazole-4-carboxamide ribonucleotide formyltransferase/IMP cyclohydrolase): involved in, IBA; IEA

Genes annotated directly: involved in, IEA (5):
PAICS, GART, ADSL, PPAT, PFAS

Identifier: GO:0006189
Synonyms: 'de novo' IMP anabolism; 'de novo' IMP biosynthesis; 'de novo' IMP formation; 'de novo' IMP synthesis
Parent terms: is a IMP biosynthetic process
